# glycerophospholipase activity

Organism: Candida parapsilosis CDC317
Source: Gene Ontology annotations
Aspect: molecular function
Evidence codes: IEA electronic annotation

Catalysis of the hydrolysis of a glycerophospholipid.

Genes annotated directly: enables, IEA (9):
CPAR2_601740 PLB3 CPAR2_601730 CPAR2_601760 SPO1 PLB51 CPAR2_601750 PLB5 CPAR2_701130

Further genes annotated to more specific terms (1):
- CPAR2_105810 (N-acetylphosphatidylethanolamine-hydrolyzing phospholipase D)

Identifier: GO:0004620
Synonyms: glycerophospholipid hydrolase activity
Parent terms: is a phospholipase activity
Child terms with annotated genes: D-type glycerophospholipase activity (1)
